# medial part of the isB

Organism: Mus musculus (genes given as human orthologs)
Source: Harmonizome dataset Allen Brain Atlas Adult Mouse Brain Tissue Gene Expression Profiles
Set type: tissue
Association: gene-tissue associations by differential expression of gene across tissues
Measurement: gene expression by in situ hybridization

High expression (214):
FAM169A, PAFAH1B3, KLF11, TPH2, SLC6A4, CDC6, SEC24A, SLC22A3, FGD5, TMC1, EN1, SLC17A8, ALDH1A1, GCH1, HTR1A, CNTN1, SLC46A2, SLC37A2, MANSC4, PLEKHG4, FDFT1, HDAC6, UMOD, CPA5, CLCN5,
PDILT, NME1, GLYCTK, SLC10A4, SCG5, SLC9B2, SERGEF, MVD, RCAN3, MCEMP1, CCL28, PTGER2, CEP43, HK1, ESR2, CRYBA2, BPNT1, RIT2, TFAP2C, NEMP1, FOXA1, AP2A1, SPA17, SLC18A2, DDC,
ERAP1, MAOB, FAM184A, KCNS3, AKR1B1, VWA5B1, RNF152, ACACA, RIMKLB, LSR, TSSK1B, TEDDM1, CCDC89, REG3A, HPS1, PCDHAC1, DTNA, PSME1, MCRIP1, ZW10, SLC6A3, CHRNA5, SLCO3A1, WNT5A, AWAT2,
RCAN2, MMP23B, XRCC3, CDYL2, NDUFAF2, CMTM2, CDS2, COLGALT2, UQCRFS1, DNAJC12, IFIT1, AMIGO3, PLIN3, VIPR2, BBX, DPYD, NCAM1, SCIN, LPAR1, EEF1A1, MBD5, CBLN4, AP3B1, COXFA4L3, TBCD,
BBS4, RAC3, RIGI, MVK, SRFBP1, IFT46, UGDH, AGPAT4, DENND1B, SLC7A1, NTSR1, TTC12, TRAPPC11, SLC71A1, ABAT, TACR3, ATP6V1G1, SPAG4, NUP98, VCP, CCDC28A, ACP6, LIX1, CSDE1, GUCY2C,
INSIG1, MAN1B1, CNTNAP3, MAPK8IP1, IPO4, CHRNB3, HCAR2, UGT8, CEPT1, FANCL, LANCL3, ODF4, DCST1, NTF3, HPF1, TMEM126B, CHD5, LOC100132146, BIRC6, PGAP1, SIRT4, DDX3X, MSANTD4, N4BP3, MEPE,
ZNF208, ARMCX6, GIP, RNF34, ARHGAP12, SNRPN, PSMA6, TMEM41B, TMEM33, SLC19A3, CDHR2, ARRDC3, CASTOR2, GRIP2, ARHGEF6, RNF170, PRKN, IER3IP1, NTN1, IL27RA, DLL1, SPRYD3, RPS17, MAOA, CTHRC1,
CHCHD1, SLIT2, PGM1, FAM47A, SMYD3, ANTKMT, AMPD3, ATG2A, SBK3, HDAC3, STAT2, MYOM3, SEC23A, KIF3A, PAX7, MSS51, PGD, STARD13, DAPK3, PCDHAC2, SMAD9, FAM8A1, PGRMC2, CARMIL3, LOC101928761,
KLHL1, SNX6, MOSPD2, SLC25A13, RHOA, CHPF2, CSF1, SNRPD2, RPL10, LARP4, HCRTR1, PSMB1, CRAT, HSDL1

Low expression (147):
- MS4A2 (membrane spanning 4-domains A2)
- GNRH1 (gonadotropin releasing hormone 1)
- GLIPR2 (GLI pathogenesis related 2)
- GK (glycerol kinase)
- ADAMDEC1 (ADAM like decysin 1)
- SOCS6 (suppressor of cytokine signaling 6)
- SERPINB9 (serpin family B member 9)
- OXNAD1 (oxidoreductase NAD binding domain containing 1)
- SSMEM1 (serine rich single-pass membrane protein 1)
- CAPG (capping actin protein, gelsolin like)
- COX7A1 (cytochrome c oxidase subunit 7A1)
- ASXL3 (ASXL transcriptional regulator 3)
- CYSLTR2 (cysteinyl leukotriene receptor 2)
- EEF2KMT (eukaryotic elongation factor 2 lysine methyltransferase)
- SERINC4 (serine incorporator 4)
- RAPGEF6 (Rap guanine nucleotide exchange factor 6)
- HSCB (HscB mitochondrial iron-sulfur cluster cochaperone)
- IGFBP1 (insulin like growth factor binding protein 1)
- SAPCD2 (suppressor APC domain containing 2)
- ZDHHC18 (zDHHC palmitoyltransferase 18)
- TNFAIP8 (TNF alpha induced protein 8)
- SKA1 (spindle and kinetochore associated complex subunit 1)
- GSTK1 (glutathione S-transferase kappa 1)
- HOXB3 (homeobox B3)
- ZNF605 (zinc finger protein 605)
- CALHM4 (calcium homeostasis modulator family member 4)
- AQR (aquarius intron-binding spliceosomal factor)
- OR4K1 (olfactory receptor family 4 subfamily K member 1)
- RDH5 (retinol dehydrogenase 5)
- MAGT1 (magnesium transporter 1)
- CLEC4G (C-type lectin domain family 4 member G)
- MYH3 (myosin heavy chain 3)
- KCNV1 (potassium voltage-gated channel modifier subfamily V member 1)
- PRKD3 (protein kinase D3)
- DTX2 (deltex E3 ubiquitin ligase 2)
- TRIP6 (thyroid hormone receptor interactor 6)
- INHBE (inhibin subunit beta E)
- ANKDD1B (ankyrin repeat and death domain containing 1B)
- NXNL2 (nucleoredoxin like 2)
- S100A13 (S100 calcium binding protein A13)
- STARD8 (StAR related lipid transfer domain containing 8)
- LHX6 (LIM homeobox 6)
- IFI44L (interferon induced protein 44 like)
- HUS1B (HUS1 checkpoint clamp component B)
- TSGA13 (testis specific 13)
- APEX2 (apurinic/apyrimidinic endodeoxyribonuclease 2)
- FMN1 (formin 1)
- SLC4A11 (solute carrier family 4 member 11)
- KRT31 (keratin 31)
- CNOT6 (CCR4-NOT transcription complex subunit 6)
- SPATA4 (spermatogenesis associated 4)
- MAP3K10 (mitogen-activated protein kinase kinase kinase 10)
- C1orf210 (chromosome 1 open reading frame 210)
- PLCB2 (phospholipase C beta 2)
- PRELID2 (PRELI domain containing 2)
- CDH17 (cadherin 17)
- BTNL2 (butyrophilin like 2)
- ACOT4 (acyl-CoA thioesterase 4)
- FBXO6 (F-box protein 6)
- COX18 (cytochrome c oxidase assembly factor COX18)
- SLC28A1 (solute carrier family 28 member 1)
- SSPN (sarcospan)
- STPG3 (sperm-tail PG-rich repeat containing 3)
- GPRC5A (G protein-coupled receptor class C group 5 member A)
- INTS7 (integrator complex subunit 7)
- DSCAM (DS cell adhesion molecule)
- CENPI (centromere protein I)
- CBR4 (carbonyl reductase 4)
- C6orf15 (chromosome 6 open reading frame 15)
- ALPI (alkaline phosphatase, intestinal)
- SYCP1 (synaptonemal complex protein 1)
- POLR1F (RNA polymerase I subunit F)
- FNDC3B (fibronectin type III domain containing 3B)
- GCC2 (GRIP and coiled-coil domain containing 2)
- TSPEAR (thrombospondin type laminin G domain and EAR repeats)
- IGFN1 (immunoglobulin like and fibronectin type III domain containing 1)
- PUDP (pseudouridine 5'-phosphatase)
- POLR2G (RNA polymerase II subunit G)
- OTUB2 (OTU deubiquitinase, ubiquitin aldehyde binding 2)
- LBR (lamin B receptor)
- ZNF800 (zinc finger protein 800)
- FOXR1 (forkhead box R1)
- ANTXRL (ANTXR like)
- DNHD1 (dynein heavy chain domain 1)
- MEIOC (meiosis specific with coiled-coil domain)
- SRPK3 (SRSF protein kinase 3)
- HEMGN (hemogen)
- PUS3 (pseudouridine synthase 3)
- MED9 (mediator complex subunit 9)
- GNG10 (G protein subunit gamma 10)
- C1orf53 (chromosome 1 open reading frame 53)
- QRFP (pyroglutamylated RFamide peptide)
- OR51A7 (olfactory receptor family 51 subfamily A member 7)
- FGF17 (fibroblast growth factor 17)
- LHX2 (LIM homeobox 2)
- CCDC122 (coiled-coil domain containing 122)
- TRIP13 (thyroid hormone receptor interactor 13)
- KRT24 (keratin 24)
- EIF2A (eukaryotic translation initiation factor 2A)
- FOXO1 (forkhead box O1)
- OR6B1 (olfactory receptor family 6 subfamily B member 1)
- ZNF469 (zinc finger protein 469)
- VANGL1 (VANGL planar cell polarity protein 1)
- DRC5 (dynein regulatory complex subunit 5)
- IL5RA (interleukin 5 receptor subunit alpha)
- FRZB (frizzled related protein)
- TRIM6 (tripartite motif containing 6)
- MAS1 (MAS1 proto-oncogene, G protein-coupled receptor)
- ODAM (odontogenic, ameloblast associated)
- GPR15 (G protein-coupled receptor 15)
- TRPM8 (transient receptor potential cation channel subfamily M member 8)
- GLB1L2 (galactosidase beta 1 like 2)
- PLSCR4 (phospholipid scramblase 4)
- DUSP29 (dual specificity phosphatase 29)
- PTPN7 (protein tyrosine phosphatase non-receptor type 7)
- TEX28 (testis expressed 28)
- CA13 (carbonic anhydrase 13)
- RUNX1T1 (RUNX1 partner transcriptional co-repressor 1)
- CFAP276 (cilia and flagella associated protein 276)
- PSORS1C2 (psoriasis susceptibility 1 candidate 2)
- GPA33 (glycoprotein A33)
- RFTN2 (raftlin family member 2)
- ATP4B (ATPase H+/K+ transporting subunit beta)
- CLEC4A (C-type lectin domain family 4 member A)
- GABRA5 (gamma-aminobutyric acid type A receptor subunit alpha5)
- NPEPL1 (aminopeptidase like 1)
- PPP3CA (protein phosphatase 3 catalytic subunit alpha)
- PEAK1 (pseudopodium enriched atypical kinase 1)
- OR52J3 (olfactory receptor family 52 subfamily J member 3)
- PLCH2 (phospholipase C eta 2)
- ZNF580 (zinc finger protein 580)
- CLRN1 (clarin 1)
- MPL (MPL proto-oncogene, thrombopoietin receptor)
- GK5 (glycerol kinase 5)
- RAB5IF (RAB5 interacting factor)
- TEKT3 (tektin 3)
- SEC31B (SEC31 homolog B, COPII component)
- MORN5 (MORN repeat containing 5)
- ABHD16B (abhydrolase domain containing 16B)
- PTPMT1 (protein tyrosine phosphatase mitochondrial 1)
- TNS4 (tensin 4)
- PCK2 (phosphoenolpyruvate carboxykinase 2, mitochondrial)
- SYCP2 (synaptonemal complex protein 2)
- SLC46A1 (solute carrier family 46 member 1)
- GTF3A (general transcription factor IIIA)
- PHETA2 (PH domain containing endocytic trafficking adaptor 2)
- R3HDML (R3H domain containing like)
